Relations of Homo sapiens VPS26C in curated interaction databases, through Pathway Commons

VPS26C interacts with AGTPBP1 (IntAct) [PMID 35914814]; ARHGAP21 (IntAct) [PMID 35914814]; ASH1L (IntAct) [PMID 35914814]; CBLB (IntAct/BioGRID) [PMID 32296183]; CCDC22 (IntAct/BioGRID) [PMID 26344197, 26496610, 33961781, 35271311, 37172566]; CCDC85A (IntAct) [PMID 35914814]; CCDC93 (IntAct/BioGRID) [PMID 26496610, 33961781, 35271311, 37172566]; CIPC (IntAct) [PMID 35914814]; COMMD1 (IntAct/BioGRID) [PMID 28514442, 33961781, 35271311, 37172566]; COMMD10 (IntAct/BioGRID) [PMID 28514442, 33961781]; COMMD2 (BioGRID) [PMID 33961781, 35271311]; COMMD3 (IntAct/BioGRID) [PMID 26186194, 28514442, 30833792, 33961781, 37172566]; COMMD4 (IntAct/BioGRID) [PMID 26186194, 28514442, 33961781, 35271311]; COMMD5 (BioGRID) [PMID 33961781]; COMMD6 (IntAct/BioGRID) [PMID 28514442, 33961781, 35271311, 37172566]; COMMD7 (IntAct/BioGRID) [PMID 33961781, 37172566]; COMMD8 (IntAct/BioGRID) [PMID 28514442, 33961781]; COMMD9 (IntAct/BioGRID) [PMID 33961781, 37172566]; DCLK1 (IntAct) [PMID 35914814]; DDIT4L (IntAct) [PMID 35914814]; DECR2 (IntAct/BioGRID) [PMID 32296183]; DENND10 (IntAct/BioGRID) [PMID 28514442, 33961781, 37172566]; DNAJB2 (IntAct) [PMID 35914814]; EPHB6 (IntAct) [PMID 35914814]; H2BC21 (IntAct/BioGRID) [PMID 30021884].
VPS26C interacts with HNF4A (BIND) [PMID 14988562]; IL13RA2 (IntAct/BioGRID) [PMID 28514442, 33961781]; INCA1 (IntAct/BioGRID) [PMID 32296183]; KIF1A (IntAct) [PMID 35914814]; KIF21A (IntAct) [PMID 35914814]; LRIF1 (IntAct/BioGRID) [PMID 32296183]; MAML3 (BioGRID) [PMID 32296183]; MAPK6 (IntAct/BioGRID) [PMID 21900206]; MAPK8IP1 (IntAct) [PMID 35914814]; MAT1A (BioGRID) [PMID 26344197]; MDM4 (IntAct/BioGRID) [PMID 32296183]; MEI4 (IntAct/BioGRID) [PMID 32296183]; MEOX2 (BioGRID) [PMID 32296183]; MRPS35 (IntAct) [PMID 35914814]; MYRIP (IntAct) [PMID 35914814]; NHLRC2 (BioGRID) [PMID 30397336]; NRCAM (IntAct) [PMID 35914814]; NSMF (IntAct) [PMID 35914814]; OR13G1 (BioGRID) [PMID 33961781]; PALS2 (IntAct) [PMID 35914814]; PCM1 (IntAct) [PMID 35914814]; PEG10 (IntAct) [PMID 35914814]; PHB1 (BioGRID) [PMID 27025967]; PHF5A (BioGRID) [PMID 33961781]; PLEKHA4 (BioGRID) [PMID 31091453].
VPS26C interacts with PMS2 (IntAct) [PMID 35914814]; PRKD2 (IntAct) [PMID 35914814]; PRKN (BioGRID) [PMID 35256949]; PTPN21 (IntAct/BioGRID) [PMID 32296183]; RAB39B (IntAct/BioGRID) [PMID 32296183]; RAB7A (BioGRID) [PMID 34432599]; RAP1GAP (IntAct) [PMID 35914814]; RAP1GAP2 (IntAct) [PMID 35914814]; SETMAR (IntAct) [PMID 35914814]; SH3GLB1 (BioGRID) [PMID 26344197]; STMN2 (BioGRID) [PMID 33961781]; TAF1C (IntAct) [PMID 35914814]; TEPSIN (IntAct/BioGRID) [PMID 32296183]; TET2 (IntAct) [PMID 35914814]; TRAPPC1 (IntAct) [PMID 35914814]; U2AF1 (IntAct) [PMID 35914814]; VPS26A (IntAct) [PMID 35914814]; VPS29 (IntAct/BioGRID) [PMID 28514442, 33961781, 35271311, 37172566]; VPS35 (IntAct) [PMID 24980502]; VPS35L (IntAct/BioGRID) [PMID 33961781, 35914814, 37172566]; XPA (IntAct/BioGRID) [PMID 32296183]; XPO7 (BioGRID) [PMID 26344197]; ZNF655 (IntAct/BioGRID) [PMID 32296183]; ZUP1 (BioGRID) [PMID 29576527].
VPS26C is in a complex with CCDC22 (IntAct) [PMID 14681455, 15799966, 28544880, 34943955]; CCDC93 (IntAct) [PMID 14681455, 15799966, 28544880, 34943955]; COMMD1 (IntAct) [PMID 14681455, 15799966, 28544880, 34943955]; COMMD10 (IntAct) [PMID 14681455, 15799966, 28544880, 34943955]; COMMD2 (IntAct) [PMID 14681455, 15799966, 28544880, 34943955]; COMMD3 (IntAct) [PMID 14681455, 15799966, 28544880, 34943955]; COMMD4 (IntAct) [PMID 14681455, 15799966, 28544880, 34943955]; COMMD5 (IntAct) [PMID 14681455, 15799966, 28544880, 34943955]; COMMD6 (IntAct) [PMID 14681455, 15799966, 28544880, 34943955]; COMMD7 (IntAct) [PMID 14681455, 15799966, 28544880, 34943955]; COMMD8 (IntAct) [PMID 14681455, 15799966, 28544880, 34943955]; COMMD9 (IntAct) [PMID 14681455, 15799966, 28544880, 34943955]; DENND10 (IntAct) [PMID 14681455, 15799966, 28544880, 34943955]; VPS29 (IntAct) [PMID 14681455, 15799966, 28544880, 34943955]; VPS35L (IntAct) [PMID 14681455, 15799966, 28544880, 34943955].